Axon Guidance (GO:0007411)
Homo sapiens, Enrichr library GO Biological Process 2026

Set type: genes annotated to a Gene Ontology biological process
Resource: http://www.geneontology.org/

Genes (158):
ADAM17 ALCAM ANOS1 ARHGAP35 ARHGEF25 ARHGEF40 ARK2C BDNF BOC BSG CDK5R1 CDK5R2 CELSR3 CHN1 CNTN1 CNTN2 CNTN4 CNTN5 CNTN6 CXCL12 CYFIP1 CYFIP2 DAG1 DCC DPYSL5
DRAXIN DSCAM DSCAML1 EFNA1 EFNA2 EFNA3 EFNA4 EFNA5 EFNB1 EFNB2 EFNB3 EMB ENAH EPHA10 EPHA3 EPHA4 EPHA5 EPHA6 EPHA7 EPHA8 EPHB1 EPHB2 EPHB3 EPHB6 EVL
FEZ1 FEZ2 FYN FZD3 GAP43 GDNF GLI2 IGSF9 KALRN KIAA1755 KIF5A KIF5B KIF5C KIFC2 KLF7 L1CAM LGI1 LGR6 LHX1 LYPLA2 MYCBP2 MYPN NCAM1 NELL2 NEO1
NEXN NFASC NFIB NOTCH1 NOTCH2 NOTCH3 NPTN NRCAM NRP1 NRP2 NRXN1 NRXN3 NTN1 NTN3 NTN4 OPHN1 OTX2 PALLD PLA2G10 PLEKHG4 PLEKHG4B PLXNA3 PLXNA4 POU4F2 PRKCQ
PTK2 PTPRH PTPRJ PTPRM PTPRO RAC1 RAC3 RELN RET ROBO2 ROBO3 ROBO4 RPS6KA5 RYK SCN1B SEMA3A SEMA3B SEMA3C SEMA3D SEMA3E SEMA3F SEMA3G SEMA4A SEMA4B SEMA4C
SEMA4D SEMA4F SEMA4G SEMA5A SEMA5B SEMA6A SEMA6B SEMA6C SEMA6D SEMA7A SHH SIAH1 SLIT1 SLIT2 SLIT3 SMO SOS1 TENM1 TENM2 TENM3 TENM4 TNR TRIO TUBB3 UNC5A
UNC5B UNC5C UNC5D USP33 VANGL2 VASP VEGFA WNT5A
